Organism: Homo sapiens
Source: DoRothEA
Confidence scale: A (highest, curated) to E (lowest, predicted from motifs or co-expression)

Confidence C, positive mode of regulation (18):
CMIP, CTNNA1, DAAM1, DNAJB12, FOXP1, JARID2, JUP, LHFPL2, MIDEAS, MYH9, PPFIBP2, PRRC2B, RAB11FIP4, RREB1, SMAD3, SYNJ2, TGIF1, VGLL4

Transcription factor: KDM5B (lysine demethylase 5B)
